Organism: Homo sapiens
Source: miEAA, miRWalk GO mature

microRNAs (32):
hsa-miR-100-5p, hsa-miR-106b-5p, hsa-miR-124-3p, hsa-miR-125b-5p, hsa-miR-1270, hsa-miR-128-3p, hsa-miR-1301-3p, hsa-miR-155-5p, hsa-miR-16-5p, hsa-miR-17-5p, hsa-miR-182-5p, hsa-miR-18a-5p, hsa-miR-1914-5p, hsa-miR-210-3p, hsa-miR-221-3p, hsa-miR-222-3p, hsa-miR-25-3p, hsa-miR-26b-5p, hsa-miR-299-3p, hsa-miR-30a-5p, hsa-miR-324-5p, hsa-miR-455-3p, hsa-miR-506-3p, hsa-miR-522-3p, hsa-miR-559,
hsa-miR-589-5p, hsa-miR-615-3p, hsa-miR-620, hsa-miR-624-3p, hsa-miR-92a-3p, hsa-miR-92b-3p, hsa-miR-935

microRNA set: GO0051537 2 iron 2 sulfur cluster binding
